Gene set: TIMP3
Species: Homo sapiens
Database: Enrichr library BioPlex 2017
Set type: proteins that physically interact with the named protein or belong to its complex
Resource: http://bioplex.hms.harvard.edu/

Genes (18):
APP, TIMCC, TIMP2, DKK3, COLEC11, CSN1S1, ASGR2, DEFA1, IFI30, COLEC10, MMP3, IGFBP1, NELL1, KLRG2, MMP2, VWCE, ADPGK, CRP
